Organism: Mus musculus
Source: UniBind robust binding sites (part 2 of 5)
Method: ChIP-seq peaks with a well-placed motif match, within 1000 bases of a transcription start site; from most of the collection's experiments

Genes with a site, most supported first, continued:
Ifrd1, Gm7008, Mir1938, Dock4, Zfp277, Immp2l, Gm33340, Dnajb9, Mir5627, Pnpla8, Gm47096, Gm48543, Nova1, Strn3, Ap4s1, Hectd1, Arhgap5, ENSMUSG00000064663, 1700031P21Rik, ENSMUSG00000064489, Akap6, Npas3, Gm35818, Gm46328, Gm6218,
Sptssa, Eapp, Snx6, Cfl2, ENSMUSG00000113209, Ppp2r3c, Prorp, Nfkbia, ENSMUSG00000112348, Ralgapa1, ENSMUSG00000046747, ENSMUSG00000092949, Gm25917, Mbip, Sfta3, C87198, Mipol1, Prps1l3, Clec14a, Sec23a, Trappc6b, Pnn, Mia2, Fbxo33, ENSMUSG00000114078,
Klhl28, Togaram1, Prpf39, Fkbp3, Fancm, Gm47870, Mis18bp1, Gm26015, Lrr1, Mgat2, Rpl36al, Dnaaf2, 9330151L19Rik, Gm49383, Pole2, Gm47545, Klhdc1, Klhdc2, Nemf, ENSMUSG00000099250, ENSMUSG00000105145, ENSMUSG00000105398, Arf6, ENSMUSG00000052673, Vcpkmt,
Sos2, L2hgdh, Dmac2l, Cdkl1, ENSMUSG00000020992, Atl1, Map4k5, Nin, Pygl, F730035M05Rik, Trim9, ENSMUSG00000112945, Tmx1, ENSMUSG00000112950, Frmd6, ENSMUSG00000113900, Actr10, Psma3, Arid4a, 3110056K07Rik, Timm9, 2700049A03Rik, ENSMUSG00000113278, Daam1, Gpr135,
Jkamp, L3hypdh, Pcnx4, Dhrs7, Ppm1a, 4930447C04Rik, Six4, Mnat1, Trmt5, Slc38a6, Gm8075, Hif1a, Snapc1, Syt16, Rhoj, Ppp2r5e, Sgpp1, Syne2, Mthfd1, Gm47525, Zbtb25, Zbtb1, Hspa2, 4930426I24Rik, AI463170,
Sptb, Fntb, Churc1, Max, Gm35189, Fut8, ENSMUSG00000112150, Gm24070, Gphn, Gm48226, Pals1, Atp6v1d, Eif2s1, Tmem229b, Plekhh1, Vti1b, Rad51b, Zfyve26, 9430078K24Rik, ENSMUSG00000111933, ENSMUSG00000112545, ENSMUSG00000097729, Gm47766, Actn1, Dcaf5,
Gm30025, Exd2, Erh, Slc39a9, Ccdc177, Srsf5, ENSMUSG00000112880, Med6, Map3k9, ENSMUSG00000113303, Pcnx1, Sipa1l1, Gm48242, ENSMUSG00000102029, Dpf3, Zfyve1, Rbm25, Psen1, Gm47681, Papln, Numb, Acot2, Dnal1, Mideas, Ptgr2,
Zfp410, Gm47484, Vsx2, Abcd4, Vrtn, Isca2, Npc2, Ylpm1, Rps6kl1, Pgf, Eif2b2, Mlh3, Acyp1, Zc2hc1c, Nek9, Tmed10, Gm47819, ENSMUSG00000113249, Batf, Gm48008, Tgfb3, Gm48101, Esrrb, ENSMUSG00000098423, Gm22004,
Vash1, ENSMUSG00000091942, Angel1, Irf2bpl, Cipc, Zdhhc22, Tmem63c, Gstz1, Pomt2, Tmed8, Samd15, Ahsa1, Vipas39, ENSMUSG00000106561, Ism2, Sptlc2, Snw1, ENSMUSG00000112943, ENSMUSG00000113011, Gm18619, Tshr, Cep128, Gtf2a1, ENSMUSG00000086689, Gm8378,
Ston2, ENSMUSG00000077096, Sel1l, Gm18621, Gm7119, Ptpn21, Zc3h14, ENSMUSG00000113102, Ttc8, Gm47132, Foxn3, Gm26839, Gm47177, ENSMUSG00000114190, 1700064M15Rik, Efcab11, Tdp1, Kcnk13, Calm1, Gm10432, Gm48383, Ttc7b, Rps6ka5, Dglucy, Gpr68,
Mir1190, Ccdc88c, Ppp4r3a, D130020L05Rik, Trip11, ENSMUSG00000093579, Atxn3, Cpsf2, Ndufb1, Slc24a4, Lgmn, Golga5, Chga, Mir1936, Itpk1, Lyset, Moap1, Ubr7, Gm20604, Gon7, Gm28051, Btbd7, Unc79, Prima1, Otub2,
Gm47267, Gm28577, Dicer1, Clmn, Syne3, ENSMUSG00000088789, Mir3069, ENSMUSG00000113722, Glrx5, Tcl1b2, D430019H16Rik, Gm47796, Bdkrb1, Atg2b, Gskip, Papola, ENSMUSG00000077640, Gm16084, Gm2800, Ccnk, Setd3, Ccdc85c, Hhipl1, ENSMUSG00000097847, Cyp46a1,
Eml1, Evl, Gm16596, ENSMUSG00000113396, ENSMUSG00000112971, Yy1, Gm34220, Slc25a29, Mir345, Slc25a47, Gm47980, Begain, Gm34081, ENSMUSG00000098709, Meg3, Mir770, Mir673, Mir337, Mir540, Mir665, Mir3544, ENSMUSG00000094952, ENSMUSG00000095147, Mir3071, Mir434,
Mir432, Mir136, ENSMUSG00000097451, ENSMUSG00000098466, Mir370, ENSMUSG00000077879, ENSMUSG00000113605, Ppp2r5c, Gm19605, ENSMUSG00000113361, 1700001K19Rik, Hsp90aa1, Wdr20, Mok, 4921507G05Rik, Zfp839, Ankrd9, Rcor1, 4930595D18Rik, ENSMUSG00000097381, Cdc42bpb, Lbhd2, Exoc3l4, ENSMUSG00000097081, Tnfaip2,
Gm266, Eif5, Mark3, 2810029C07Rik, Trmt61a, Coa8, Bag5, Gm15995, Klc1, Zfyve21, Xrcc3, Ppp1r13b, 5033406O09Rik, Mir3073a, Mir3073b, Mir203, Kif26a, A730018C14Rik, B020018J22Rik, A530016L24Rik, Tmem179, Inf2, Adss1, Akt1, Zbtb42,
ENSMUSG00000103898, Cep170b, Mir6940, Clba1, Cdca4, Gpr132, ENSMUSG00000113830, Mir6941, Jag2, Nudt14, ENSMUSG00000097476, Brf1, 9230104M06Rik, Pacs2, Tex22, Mta1, Crip2, Crip1, Tedc1, Zfp386, Vipr2, Esyt2, Gm48079, Ptprn2, ENSMUSG00000099907,
Cdca7l, Sp4, Gm17177, Gdi2, Tasor2, ENSMUSG00000086265, Akr1c12, Pitrm1, Pfkp, Gm48251, Gm48261, Wdr37, Gm48374, ENSMUSG00000076030, Larp4b, Dip2c, Gm48888, Zmynd11, Gm47405, Actn2, Ero1b, ENSMUSG00000088112, Lyst, Gng4, Arid4b,
Hecw1, Psma2, Mrpl32, AW209491, Cdk13, Rala, ENSMUSG00000113528, Yae1d1, Gm48778, Trgv7, Stard3nl, Gm42683, Epdr1, Trim27, Zkscan4, Zkscan8, H4c11, Pom121l2, Acot13, Tdp2, 4932702P03Rik, Aldh5a1, ENSMUSG00000086448, Mrs2, ENSMUSG00000113216,
Sox4, E2f3, Mboat1, Agtr1a, Uqcrfs1, Gm48662, ENSMUSG00000087276, Gmds, ENSMUSG00000113965, Wrnip1, D930007J09Rik, Serpinb9b, Serpinb6a, 1110046J04Rik, Nqo2, Ripk1, Bphl, Tubb2a, Tubb2b, Gm47157, Eci2, Gm48707, Cdyl, Gm48770, Fars2,
Lyrm4, Gm48767, Nrn1, Gm29458, Gm47732, ENSMUSG00000100022, Gm40915, Ssr1, Riok1, Cage1, Txndc5, ENSMUSG00000114638, Bloc1s5, Gm47400, Tmem170b, ENSMUSG00000100071, Hivep1, Phactr1, Gm15813, Gfod1, Sirt5, Rnf182, Gm33195, Gm47781, Gm47805,
Gmpr, Fam8a1, Nup153, Kif13a, Gm48325, Tpmt, Kdm1b, Dek, ENSMUSG00000114681, 4930471G24Rik, A330033J07Rik, Zfp169, ENSMUSG00000053181, ENSMUSG00000097375, Gm37238, Ptpdc1, Phf2, ENSMUSG00000086889, Fam120a, Ninj1, Card19, Fgd3, Ippk, Cenpp, Spata31e1,
ENSMUSG00000113718, 4930518P08Rik, Spin1, Shc3, Cks2, Secisbp2, Sema4d, ENSMUSG00000092648, Gadd45g, Gm26651, Gm37872, Auh, Nfil3, Sptlc1, Gm43262, Drd1, Sfxn1, Gm16578, Gm48623, ENSMUSG00000025867, Thoc3, Simc1, 4833439L19Rik, Arl10, Cltb,
Rnf44, Cdhr2, Gprin1, Sncb, Tspan17, Gm31188, Unc5a, Uimc1, Zfp346, Gm17617, Rab24, Mxd3, Lman2, Rgs14, Slc34a1, Grk6, Pdlim7, Dok3, Ddx41, ENSMUSG00000114633, B4galt7, Gm15911, Ddx46, B230219D22Rik, Txndc15,
Pcbd2, Pitx1, Macroh2a1, Gm25148, Neurog1, ENSMUSG00000110477, Smad5, ENSMUSG00000098328, ENSMUSG00000098614, ENSMUSG00000098732, Gm48176, Hnrnpa0, 1700066J03Rik, Idnk, Gm48295, Gkap1, Qng1, Hnrnpk, Rmi1, ENSMUSG00000114234, Naa35, Golm1, Gm46419, Isca1, ENSMUSG00000089875,
Gm48397, Gas1, Gm48488, Dapk1, Fbp2, Gm47585, Gm47602, ENSMUSG00000102282, Habp4, Cdc14b, 1810034E14Rik, Prxl2c, Ctsl, ENSMUSG00000110393, Ptdss1, Mterf3, Rsl1, Zfp455, Zfp748, 9430065F17Rik, Zfp729b, Zfp729a, ENSMUSG00000114923, Zfp738, ENSMUSG00000044081,
Zfp65, ENSMUSG00000113342, Cfap90, Adcy2, Tent4a, ENSMUSG00000051805, Med10, 4930520P13Rik, Ice1, Irx4, Gm48000, Eprn, Lpcat1, Slc6a3, Clptm1l, Tert, Slc6a19, Slc6a19os, Slc12a7, Gm8062, Tppp, Gm15912, ENSMUSG00000080966, Cep72, Exoc3,
Ahrr, Pdcd6, Sdha, Ccdc127, Zfp72, ENSMUSG00000112964, Zfp825, Gm49763, Gm47467, Gm5626, Gm46430, Erap1, Cast, Gm8288, Glrx, Rhobtb3, Rfesd, Fam81b, Mctp1, Arb2a, Nr2f1, ENSMUSG00000114639, Arrdc3, ENSMUSG00000089827, Lysmd3,
ENSMUSG00000050334, ENSMUSG00000114313, Ccnh, Rasa1, ENSMUSG00000089940, Vcan, Tmem167, Xrcc4, Rps23, Atg10, Ssbp2, Acot12, 4833422C13Rik, Zcchc9, Msh3, Dhfr, Fam151b, Zfyve16, Serinc5, Mtx3, Gm4814, Tent2, Homer1, Gm18960, Jmy,
Arsb, Gm47210, Ap3b1, Gm9776, Tbca, Wdr41, Pde8b, Zbed3, Aggf1, Gm48712, F2r, F2rl2, Iqgap2, Sv2c, ENSMUSG00000100475, Poc5, Ankdd1b, Polk, Cert1, Gm48133, Hmgcr, Ankrd31, Gcnt4, Fam169a, Hexb,
Enc1, Gm41030, ENSMUSG00000114348, Btf3, Gm9828, Foxd1, Fcho2, Tnpo1, Ptcd2, Mrps27, Map1b, Gm47158, Bdp1, Serf1, ENSMUSG00000097022, Smn1, Gtf2h2, Rad17, ENSMUSG00000052293, ENSMUSG00000078941, Cdk7, Kdg4, Cenph, Ccnb1, Slc30a5,
Gm29502, Gm47533, Pik3r1, Gm6211, Srek1, Erbin, Nln, Sgtb, Trappc13, Trim23, Shld3, Ppwd1, Cenpk, Nt5el, Rnf180, ENSMUSG00000042590, Dimt1, AI197445, Smim15, Ercc8, Ndufaf2, Elovl7, Pde4d, Rab3c, Plk2,
Gpbp1, Mier3, Gm15287, Gm37427, Il6st, Ddx4, Gm47850, Plpp1, Mtrex, Dhx29, Ccno, Mir449c, Cdc20b, Gm9848, Snx18, Arl15, Ndufs4, Fst, Gm47040, Mocs2, Itga2, Itga1, Gm49395, Emb, Gm17509,
Nnt, ENSMUSG00000116207, Paip1, 4833420G17Rik, Tmem267, 3110070M22Rik, Hmgcs1, Nim1k, ENSMUSG00000114369, Zbtb35, Gm3248, Gm3739, Gm3558, Pdhb, Kctd6, Acox2, Ptprg, Cep15, Gm49355, Gm11100, Atxn7, Thoc7, Gm48857, Slc4a7, Oxsm,
Gm47794, Ngly1, Top2b, Gm48163, Nr1d2, Rpl15, Nkiras1, Ube2e1, Ube2e2, Rtraf, D14Ertd670e, Kcnk5, Ecd, Fam149b, Dnajc9, Ppp3cb, 1810062O18Rik, Usp54, ENSMUSG00000099966, Sec24c, Chchd1, ENSMUSG00000097577, Zswim8, Ndst2, Camk2g,
Gm30108, Vcl, Ap3m1, Adk, Kat6b, Dusp29, Dusp13b, ENSMUSG00000084940, Samd8, Vdac2, Comtd1, A430057M04Rik, C130012C08Rik, Lrmda, ENSMUSG00000114205, ENSMUSG00000114967, Kcnma1, Gm17105, Dlg5, Gm52995, Gm18276, ENSMUSG00000048628, ENSMUSG00000089887, ENSMUSG00000114288, Gm32224,
Gm26660, Zmiz1, Gm47920, Gm32307, Mir3075, Zcchc24, Gm18578, 4933413J09Rik, Slmap, Dennd6a, Arf4, ENSMUSG00000090861, Pde12, ENSMUSG00000096052, Mir7672, Hesx1, Il17rd, Arhgef3, Gm49616, Tasor, Ccdc66, Erc2, Wnt5a, Gm7633, Actr8,
Il17rb, Chdh, Gm18681, Dcp1a, Tkt, Prkcd, ENSMUSG00000114553, Rft1, Sfmbt1, Stimate, Itih3, Itih1, Nek4, Glt8d1, Spcs1, Pbrm1, Gnl3, Uqcc5, Nt5dc2, Stab1, Nisch, Sema3g, Bap1, Phf7, ENSMUSG00000115311,
Capn7, Sh3bp5, Hacl1, Btd, Gm49387, Galnt15, Dph3, Oxnad1, Msmb, Timm23, Parg, Ogdhl, Ercc6, Drgx, ENSMUSG00000115523, Gm15512, Gdf2, Antxrl, Npy4r, Syt15, Glud1, Shld2, Fam25a, Sncg, Mmrn2,
Bmpr1a, Gm17110, Ldb3, Gm49012, Opn4, Wapl, ENSMUSG00000115007, Grid1, Ccser2, Lrit1, Ghitm, Tspan14, Sftpa1, ENSMUSG00000114544, Gm49081, Ptger2, Gm49364, Txndc16, Gpr137c, Psmc6, Styx, Gnpnat1, Ddhd1, Mir5131, 4933425B07Rik,
Gm49319, Cdkn3, Gmfb, Samd4, ENSMUSG00000115100, ENSMUSG00000115410, Gch1, Wdhd1, Socs4, Gm49150, Fbxo34, Ktn1, Gm49304, Gm49305, Gm49310, ENSMUSG00000080522, Tmem260, 4930572G02Rik, Naa30, Armh4, Parp2, Rpph1, Tep1, Gm26782, Klhl33,
Osgep, Apex1, Ndrg2, Arhgef40, Gm16617, Zfp219, Hnrnpc, Supt16, ENSMUSG00000097533, Tox4, Rab2b, Sall2, Gm26328, Trav21-dv12, Traj59, Traj60, Oxa1l, ENSMUSG00000115270, ENSMUSG00000096030, Lrp10, ENSMUSG00000115767, Rem2, 4931414P19Rik, Gm17606, Cdh24,
Mir6948, Acin1, 1700123O20Rik, Cebpe, Homez, Ppp1r3e, Bcl2l2, Gm20521, Pabpn1, Slc22a17, Efs, Il25, Cmtm5, Mir208a, Myh6, Gm31251, Myh7, ENSMUSG00000100162, Zfhx2, Ap1g2, Jph4, Gm23596, Carmil3, Pck2, Dcaf11,
ENSMUSG00000053588, Fitm1, Gm15932, Psme1, Rnf31, Psme2, Irf9, Tm9sf1, Gm49747, Dhrs1, Nop9, Nfatc4, Nynrin, Cbln3, Khnyn, Sdr39u1, Cpap, Parp4, Mphosph8, Btf3-ps18, Zmym5, 2410022M11Rik, Zmym2, Ift88, Xpo4,
Ska3, Mrpl57, Micu2, ENSMUSG00000097303, Shisa2, Nup58, Mtmr6, Tnfrsf19, ENSMUSG00000115627, Sacs, Arl11, Ebpl, Kpna3, Spryd7, Trim13, ENSMUSG00000102151, Dleu2, Rnaseh2b, Gm4131, Fam124a, Ints6, Ctsb, Gata4, Mtmr9, ENSMUSG00000087652,
Xkr6, Mir124a-1, Mir3078, Kif13b, Hmbox1, Ints9, Extl3, Fzd3, Zfp395, Gm48449, Pnoc, Elp3, Scara3, Clu, Ptk2b, Trim35, 1700001G11Rik, Dpysl2, Gm5464, Pnma2, ENSMUSG00000104220, 1700120O09Rik, Kctd9, Cdca2, Dock5,
Mir6950, R3hcc1, Chmp7, Rhobtb2, ENSMUSG00000114446, Egr3, 9930012K11Rik, Pdlim2, Sorbs3, Gm49417, Ppp3cc, Slc39a14, Bmp1, Sftpc, Lgi3, Hr, Nudt18, Fhip2b, Dmtn, Xpo7, Fndc3a, Rcbtb2, Rb1, Itm2b, Med4,
Sucla2, Esd, Gm4278, Cog3, Tpt1, Gm4285, ENSMUSG00000115625, Tsc22d1, Serp2, 1700108F19Rik, Ccdc122, Lacc1, Enox1, Dnajc15, Epsti1, Akap11, Dgkh, Vwa8, Wbp4, Elf1, Cnmd, Gm49060, Diaph3, Tdrd3, Bora,
Mzt1, Klf5, Klf12, Gm41231, Gm49237, Prr30, Tbc1d4, Uchl3, Mir5130, Kctd12, Cln5, Fbxl3, Slain1, ENSMUSG00000093192, Rbm26, Ndfip2, Spry2, Gpc6, ENSMUSG00000115689, Gpr180, Mir6391, Dzip1, Dnajc3, Uggt2, Gm16835,
Rap2a, ENSMUSG00000084476, ENSMUSG00000115835, Gm18076, Ipo5, Farp1, Stk24, Gm33299, ENSMUSG00000115408, Dock9, Ubac2, ENSMUSG00000102112, Tm9sf2, ENSMUSG00000085615, Clybl, Gm5089, Zic5, Tmtc4, Fgf14, ENSMUSG00000115490, Gm49232, Ccdc152, Ghr, Fbxo4, Rimoc1,
Gm2093, Oxct1, ENSMUSG00000087221, Prkaa1, Ttc33, Ptger4, Gm49095, Rictor, Osmr, Gdnf, Nup155, Cplane1, Nipbl, Nadk2, Lmbrd2, Skp2, Dnajc21, Sub1, Zfr, Mtmr12, Golph3, 1810049J17Rik, Pdzd2, Drosha, 6030458C11Rik,
Cdh12, Gm36147, ENSMUSG00000115047, Gm49729, Basp1, Gm5468, Gm48956, Retreg1, Zfp622, Marchf11, Gm49265, Fbxl7, Ank, Otulin, Otulinl, Trio, Ropn1l, Gm49208, Marchf6, Cct5, Cpq, Laptm4b, Matn2, Rpl30, ENSMUSG00000115685,
Rida, Pop1, Nipal2, Stk3, Cox6c, Rnf19a, Gm34093, Ankrd46, Snx31, Pabpc1, ENSMUSG00000115834, Ywhaz, Gm10384, Gm34529, Zfp706, Gm26766, Gm16137, Gm15941, Gm35019, Rrm2b, ENSMUSG00000115249, Ubr5, Gm49312, Klf10, ENSMUSG00000115009,
Azin1, Gm49077, Atp6v1c1, Baalc, Gm49097, Fzd6, ENSMUSG00000097875, Cthrc1, Slc25a32, Dcaf13, Rims2, Lrp12, Oxr1, Gm24751, Tmem74, Gm25093, Ebag9, Sybu, ENSMUSG00000060530, Eif3h, Rad21, Med30, Ext1, Tnfrsf11b, Enpp2,
Dscc1, Mtbp, Mrpl13, Zhx2, Derl1, Sack1a, 9130401M01Rik, Zhx1, Gm29394, Atad2, Ntaq1, Fbxo32, Fam91a1, Tmem65, Rnf139, Gm49356, Ndufb9, Tatdn1, Mtss1, Gm7691, Sqle, Washc5, Nsmce2, ENSMUSG00000097493, Lratd2,
Myc, Pvt1, ENSMUSG00000098998, ENSMUSG00000099295, 1700065I16Rik, Cyrib, Asap1, Gm21798, Efr3a, Tg, Sla, Ccn4, Ndrg1, ENSMUSG00000091412, ENSMUSG00000116289, ENSMUSG00000093387, Fam135b, Col22a1, Gm49459, Peg13, ENSMUSG00000096173, Trappc9, Ago2, Ptk2, Gm49066,
Dennd3, Slc45a4, Gpr20, Ptp4a3, Gm22106, Gm6569, ENSMUSG00000116256, Adgrb1, ENSMUSG00000093340, Mroh4, Psca, Gm28976, Them6, Slurp1, Lypd2, Lynx1, Ly6d, Ly6g6g, Gm17189, Ly6m, ENSMUSG00000100880, Ly6e, Ly6h, Gpihbp1, ENSMUSG00000099034,
Top1mt, Rhpn1, Mafa, Gsdmd, Mroh6, Eef1d, Tigd5, Pycr3, Gfus, Zfp707, ENSMUSG00000116120, Mapk15, Sack1h, Iqank1, Mir6952, Puf60, Nrbp2, Eppk1, Plec, Mir6953, Spatc1, ENSMUSG00000092920, ENSMUSG00000115946, Smpd5, Cyc1,
Sharpin, Maf1, Hgh1, Mroh1, Mir6954, Scx, Hsf1, Bop1, Scrt1, Fbxl6, Slc52a2, Adck5, Gm49413, Cpsf1, Slc39a4, Zftraf1, Kifc2, Foxh1, Ppp1r16a, Gpt, Slc33a2, Lrrc14, Recql4, Lrrc24, C030006K11Rik,
Gm17271, Arhgap39, Zfp251, Rpl8, Zfp647, 1110038F14Rik, Mb, Rbfox2, Apol7a, Apol9a, Apol10b, Gm22107, Myh9, Foxred2, Eif3d, Cacng2, ENSMUSG00000092375, Pvalb, Ncf4, ENSMUSG00000098996, Csf2rb2, Csf2rb, ENSMUSG00000099059, Gm26329, Cimip4,
Kctd17, Tmprss6, Il2rb, C1qtnf6, Gm49490, Sstr3, Rac2, Gm36738, Cyth4, ENSMUSG00000116260, Mfng, Card10, Cdc42ep1, Gga1, Mir6955, Sh3bp1, Gm49510, Lgals1, Nol12, Triobp, Mir6956, Gm10865, H1f0, Gm49544, Gcat,
Galr3, ENSMUSG00000116287, Ankrd54, Gm49471, Micall1, Sox10, Gm10863, Pick1, Gm49486, Slc16a8, Lgals1-ps2, Baiap2l2, Pla2g6, Maff, Tmem184b, Csnk1e, Gm49593, Kcnj4, Gm49552, Dmc1, Cby1, Fam227a, Josd1, Gtpbp1, Gm16575,
Dnal4, Nptxr, Cbx6, Npcd, Apobec3, ENSMUSG00000116125, Pdgfb, ENSMUSG00000088219, Syngr1, Tab1, Mgat3, ENSMUSG00000115962, Mief1, Rps19bp1, Cacna1i, Gm31369, Enthd1, Grap2, A430088P11Rik, Tnrc6b, Slc25a17, Xpnpep3, St13, Rbx1, Ep300,
ENSMUSG00000080527, ENSMUSG00000103520, Chadl, Rangap1, Zc3h7b, Tef, Gm17597, Polr3h, Csdc2, Pmm1, Xrcc6, Desi1, Snu13, Mei1, Ccdc134, Srebf2, Shisa8, Cenpm, Smim45, Septin3, Smdt1, Naga, Pheta2, n-R5s41, Ndufa6,
Cyp2d22, Cyp2d32-ps, Gm49429, Cyp2d26, Gm20324, Tcf20, Mir3080, Nfam1, Serhl, Rrp7a, Poldip3, Rnu12, Cyb5r3, Gm49463, Arfgap3, Pacsin2, Bik, Tspo, Ttll12, Scube1, Mpped1, Sult4a1, ENSMUSG00000116072, Pnpla3, Mir6392,
Samm50, Parvb, Parvg, Shisal1, Prr5, Arhgap8, Gm20556, Phf21b, Nup50, 5031439G07Rik, Gm6847, Upk3a, Gm49523, Siral2, Ribc2, Smc1b, Fbln1, Atxn10, Gm23517, 7530416G11Rik, Wnt7b, AU022754, Gm49539, Lncppara, Mirlet7c-2,
Mirlet7b, Ppara, Cdpf1, Trmu, Gm49548, ENSMUSG00000089680, Cerk, ENSMUSG00000086424, Tbc1d22a, ENSMUSG00000115918, Gm49464, Gm49467, Gm49470, Brd1, Creld2, Alg12, ENSMUSG00000093831, Pim3, Ttll8, Panx2, 1810021B22Rik, Trabd, Selenoo, Tubgcp6, Mapk12,
Dennd6b, Ppp6r2, Sbf1, Adm2, Ncaph2, Lmf2, Sco2, Cimap1b, Klhdc7b, Cpt1b, Chkb, ENSMUSG00000079242, Gm44502, C230037L18Rik, Arsa, ENSMUSG00000118456, Shank3, ENSMUSG00000086602, Rabl2, Alg10, Mir7648, Spn-ps, ENSMUSG00000097068, Yaf2, Zcrb1,
Pphln1, Prickle1, Twf1, ENSMUSG00000095169, Ano6, ENSMUSG00000097643, Gm49173, Gm17546, ENSMUSG00000092978, 4833422M21Rik, Arid2, Scaf11, Slc38a1, Slc38a2, Gm38144, Pced1b, Amigo2, Rpap3, Endou, Rapgef3, Slc48a1, Hdac7, Vdr, Tmem106c, Col2a1,
Pfkm, Senp1, ENSMUSG00000097150, Asb8, H1f7, Zfp641, 1700031M16Rik, Ccnt1, ENSMUSG00000091050, Adcy6, Cacnb3, Ddx23, Rnd1, Arf3, Wnt10b, Wnt1, ENSMUSG00000097414, Ddn, Prkag1, Kmt2d, Gm49437, ENSMUSG00000116506, Rhebl1, Gm49442, Dhh,
Lmbr1l, Tuba1b, ENSMUSG00000116223, Gm49449, 4930578M01Rik, Prph, Troap, Gm34284, C1ql4, Dnajc22, Spats2, Kcnh3, 1700120C14Rik, Prpf40b, ENSMUSG00000095635, Fmnl3, Tmbim6, Nckap5los, Bcdin3d, Aqp6, Asic1, Smarcd1, Gm17349, ENSMUSG00000115938, Gpd1,
Gm16537, Cox14, Cers5, ENSMUSG00000090500, Lima1, Gm49494, Gm49495, Larp4, ENSMUSG00000100084, Dip2b, Atf1, Slc11a2, Gm5475, Letmd1, ENSMUSG00000097827, Csrnp2, Tfcp2, Pou6f1, Gm49492, Dazap2, Smagp, Mir6961, Bin2, Cela1, ENSMUSG00000090062,
Galnt6, I730030J21Rik, Slc4a8, ENSMUSG00000115912, Scn8a, Tmdd1, Fignl2, Ankrd33, Acvrl1, Acvr1b, AU021063, Tamalin, A330009N23Rik, Atg101, Smim41, Krt80, Gm35853, Mir1941, Krt7, Krt87, Krt88, Krt83, Gm49424, Krt84, Krt82,
Krt75, Krt5, Krt74, Krt72, Krt4, Krt79, Krt78, Krt8, Krt18, Tns2, Spryd3, Igfbp6, Soat2, Csad, Zfp740, Rarg, Gm9918, Slc61a1, Espl1, Gm49479, Myg1, Sp1, Amhr2, Prr13, Pcbp2,
Map3k12, ENSMUSG00000052414, Atf7, Atp5mc2, Mir688, Calcoco1, Gm36560, ENSMUSG00000099099, Hoxc10, Hoxc6, Hoxc4, Cmarr, D930007P13Rik, Smug1, Cbx5, Nfe2, Copz1, Gm49482, Zfp385a, Mir6963, Itga5, Gm37322, Pde1b, Ppp1r1a, Zfp263,
Or2c1, Zfp174, Zfp597, Naa60, Gm20695, ENSMUSG00000005983, Ift38, ENSMUSG00000103481, Nlrc3, Trap1, Crebbp, Adcy9, Srl, Tfap4, Glis2, Pam16, Vasn, Coro7, Dnaja3, Nmral1, Hmox2, Cdip1, Ubald1, Mgrn1, Nudt16l1,
Gm16861, Anks3, Dnaaf8, Smim22, Gm42477, Glyr1, Ubn1, Ppl, Nagpa, Gm24579, Abat, ENSMUSG00000076039, ENSMUSG00000083505, Pmm2, Tmem186, Carhsp1, Litafd, Usp7, Hapstr1, Gm49451, Gm1600, Tekt5, Nubp1, Tvp23a, Dexi,
Socs1, Tnp2, Prm2, Prm3, Prm1, ENSMUSG00000116038, Snn, Txndc11, ENSMUSG00000076258, Zc3h7a, ENSMUSG00000080790, Rsl1d1, 2610020C07Rik, Gspt1, Mir1945, Snx29, Cpped1, Mrtfb, Mir193b, Mir365-1, 2310015D24Rik, Bfar, Pphln1-ps1, Rrn3, Ntan1,
ENSMUSG00000099314, Mpv17l, Pdxdc1, Bmerb1, Ifitm7, Nde1, Marf1, Gm49517, Abcc1, Ube2v2, Prkdc, Mcm4, Cebpd, Spidr, Yars2, Ppm1f, Mapk1, Mir130b, Mir301b, 2610318N02Rik, Sdf2l1, Ccdc116, Ydjc, Ube2l3, Rimbp3,
Hic2, Gm49573, Tmem191, Snap29, Pi4ka, Crkl, Aifm3, Lztr1, Thap7, Gm49785, P2rx6, Lrrc74b, Smpd4, Ccdc74a, Med15, Scarf2, Fam246a, Ca15, Dgcr2, Gm20518, AA914427, Slc25a1, Gm49580, Dgcr6, Prodh,
Mir6366, Ccdc188, Zdhhc8, Ranbp1, Trmt2a, Dgcr8, Tango2, Arvcf, ENSMUSG00000087556, Comt, Txnrd2, Gm49588, Gnb1l, Rtl10, Tbx1, 4930588K23Rik, Gp1bb, Septin5, Cldn5, 2510002D24Rik, Gm28539, Klhl24, Map6d1, ENSMUSG00000116913, Cyp2ab1,
Dvl3, Gm16618, Ap2m1, Vwa5b2, Gm49748, Camk2n2, Ece2, Psmd2, Eif4g1, Fam131a, Polr2h, Clcn2, Chrd, Thpo, ENSMUSG00000116922, Gm9697, Ephb3, Gm49750, Magef1, Vps8, Tmem41a, Senp2, Tra2b, Etv5, Gm15651,
Dnajb11, Tbccd1, Fetub, Eif4a2, Snord2, St6gal1, BC106179, Masp1, Rtp4, Gm45338, A230028O05Rik, Ccdc50, Gm18234, Mb21d2, Gm26834, Gm26569, 9030404E10Rik, ENSMUSG00000101888, ENSMUSG00000097621, Lrrc15, Atp13a3, Fam43a, ENSMUSG00000116581, ENSMUSG00000087605, Xxylt1,
Acap2, Ppp1r2, Apod, Bdh1, Gm15743, ENSMUSG00000116793, Dlg1, Meltf, Gm15703, Pigz, Gm49731, Gm26419, Pigx, Cep19, Ubxn7, Slc51a, ENSMUSG00000116957, Tfrc, Tnk2, Tnk2os, Muc4, Gm26769, Rubcn, Fyttd1, Iqcg,
Rpl35a, Osbpl11, Snx4, Zfp148, 1700007L15Rik, Slc12a8, Heg1, Gm15657, Itgb5, Umps, Gm15829, Kalrn, Ccdc14, 1700119H24Rik, Hacd2, ENSMUSG00000116840, 1600019K03Rik, Slc49a4, Hspbap1, Parp14, Parp9, Dtx3l, Kpna1, ENSMUSG00000086324, Fam162a,
Mix23, Gm49662, Iqcb1, Eaf2, Golgb1, Gm49599, Polq, Rabl3, Gtf2e1, Lrrc58, Gsk3b, Adprh, ENSMUSG00000097576, Timmdc1, Poglut1, Tmem39a, Lsamp, 4932412D23Rik, Drd3, Ccdc191, Qtrt2, Zdhhc23, Naa50, Atp6v1a, Usf3,
Spice1, Rmp64, Gtpbp8, Atg3, Slc35a5, Tagln3, Abhd10, Nectin3, Cip2a, Dzip3, Ift57, Bbx, G730013B05Rik, Cblb, Nfkbiz, Zbtb11, ENSMUSG00000102101, Pcnp, Trmt10c, Senp7, Gm49682, Tfg, Tomm70a, Tbc1d23, Filip1l,
Dcbld2, ENSMUSG00000086827, Cpox, Cldnd1, Or5h24-ps1, Crybg3, Arl6, 4930547E14Rik, Nsun3, Arl13b, 4930453N24Rik, Zfp654, Cggbp1, Chmp2b, Gbe1, Lipi, Hspa13, Nrip1, Usp25, Mir99ahg, E330011O21Rik, Cxadr, Btg3, Gm49604, D16Ertd472e,
Gabpa, Atp5pf, App, Cyyr1, Adamts1, Usp16, Cct8, B130034C11Rik, Gm24891, Tiam1, Gm49704, Sod1, Scaf4, Mrap, Eva1c, Cfap298, ENSMUSG00000116607, Paxbp1, 4931406G06Rik, Ifnar2, Il10rb, A930006K02Rik, Gm49626, Gm49625, Ifnar1,
Mir6367, Gm7860, Ifngr2, Tmem50b, Dnajc28, Son, Itsn1, Cryzl1, Atp5po, ENSMUSG00000087190, Mrps6, Slc5a3, Gm49711, Smim11, Rcan1, ENSMUSG00000116964, Clic6, ENSMUSG00000098983, 1810053B23Rik, Mir802, ENSMUSG00000116846, Cbr3, Dop1b, Gm49618, Hlcs,
Ripply3, ENSMUSG00000089814, Pigp, Ttc3, Kcnj6, Erg, Ets2, 1600002D24Rik, Brwd1, Gm49953, Lca5l, Itgb2l, ENSMUSG00000117000, Dscam, Bace2, Mx1, ENSMUSG00000116929, Prdm15, C2cd2, Zbtb21, B230307C23Rik, ENSMUSG00000097874, A630089N07Rik, ENSMUSG00000023795, Scaf8,
Gm21926, ENSMUSG00000116838, Tiam2, Gm49221, Arid1b, Tmem242, ENSMUSG00000116691, Snx9, Synj2, Serac1, Gtf2h5, Dynlt1b, ENSMUSG00000096780, Dynlt1c, ENSMUSG00000093880, Ezr, Rnaset2a, Gm49673, Ccr6, Mpc1, Sft2d1, 4930506C21Rik, Gm49987, Prr18, Pde10a,
6530411M01Rik, Qki, Prkn, Pacrg, Agpat4, Map3k4, 4732491K20Rik, Gm49959, Mas1, Acat2, Wtap, Sod2, Gpr31b, ENSMUSG00000085705, Tcte2, Afdn, Gm49936, Gm38551, Wdr27, 1600012H06Rik, ENSMUSG00000092577, Gm5091, ENSMUSG00000116851, ENSMUSG00000116647, Dll1,
Fam120b, Psmb1, Tbp, Pdcd2, Gm7177, Prdm9, Chd1, Riok2, Gm53028, Lnpep, Mir99b, Mir125a, Spaca6, ENSMUSG00000092799, Mirlet7e, Has1, Ppp2r1a, Gm49761, Zfp677, Gm49954, Zfp946, ENSMUSG00000098164, Zfp40, Casp16, Zfp213,
Zfp13, Zscan10, Bicdl2, Thoc6, Tnfrsf12a, Cldn9, Gm53023, Grep1, Pkmyt1, Paqr4, Kremen2, 9530082P21Rik, Flywch1, Gm16275, Flywch2, Srrm2, Prss33, Prss41, Prss32, Gm15947, Dcpp2, Prss30, Prss22, Prss27, Pdpk1,
Atp6v0c, Tbc1d24, ENSMUSG00000085185, Ntn3, Ccnf, Abca3, E4f1, Pgp, Bricd5, Caskin1, Traf7, Pkd1, ENSMUSG00000080342, Nherf2, Npw, Zfp598, Noxo1, Gfer, Tbl3, Rps2, Snora64, Snora78, ENSMUSG00000090101, Msrb1, Igfals,
Mrps34, Eme2, Nme3, Mapk8ip3, Jpt2, Ift140, Cramp1, Tmem204, Telo2, Clcn7, Percc1, Unkl, Baiap3, Ube2i, Prss34, Prss28, Tpsab1, Tpsb2, Tpsg1, Cacna1h, Tekt4, Sstr5, ENSMUSG00000117437, ENSMUSG00000117577, Rpsa-ps6,
Gm50026, Sox8, Cerox1, Lmf1, Gng13, Mslnl, ENSMUSG00000076274, Msln, Ciao3, Antkmt, Metrn, Fbxl16, Mir3082, Stub1, Rhot2, Wdr90, Mcrip2, Mettl26, Wfikkn1, Pigq, Nhlrc4, D630044L22Rik, Prr35, Capn15, 1700022N22Rik,
Rab11fip3, Decr2, Nme4, Pgap6, Mrpl28, Axin1, Pdia2, Arhgdig, Rgs11, Fam234a, Luc7l, Neurl1b, ENSMUSG00000118107, Dusp1, Gm8225, Ergic1, Atp6v0e, Crebrf, Nkx2-5, Gm20468, Gm17382, Kifc5b, Phf1, ENSMUSG00000118147, Mir6968,
Cuta, Syngap1, Mir3083, Ggnbp1, Bak1, Itpr3, Itpr3os, Gm50316, Ip6k3, Gm26724, Lemd2, Gm53009, Gm50328, Mir7214, Gm10505, Gm49789, Gm49790, Grm4, ENSMUSG00000082741, Gm49773, Hmga1, Gm49774, Smim29, ENSMUSG00000116884, Rps10,
ENSMUSG00000087387, Gm49804, Pacsin1, Spdef, ENSMUSG00000086485, Rps2-ps9, Snrpc, Bltp3a, Taf11, Gm49801, ENSMUSG00000085521, Tcp11, Gm50238, Gm49897, Scube3, Zfp523, ENSMUSG00000117171, Def6, Gm49874, ENSMUSG00000002250, Fance, Rpl10a, Gm49889, Tead3, Tulp1,
Fkbp5, ENSMUSG00000066170, ENSMUSG00000097714, Armc12, Gm41506, Mir6969, Clps, Srpk1, Slc26a8, Mapk14, Mapk13, Brpf3, Gm49864, 1700030A11Rik, ENSMUSG00000087693, Kctd20, ENSMUSG00000117080, Stk38, Srsf3, Gm16196, Trp53cor1, Cdkn1a, ENSMUSG00000117050, Rab44, ENSMUSG00000067575,
Gm18271, Cpne5, BC004004, Gm10045, Pi16, Mtch1, Gm36199, ENSMUSG00000117575, Gm26885, Pim1, Mir7667, Tbc1d22bos, Rnf8, ENSMUSG00000098374, ENSMUSG00000117376, Cmtr1, Gm50016, Gm50017, Zfand3, Gm50019, Btbd9, Gm50240, Gm50244, Glo1, Glp1r,
Gm50249, Tff2, Tff1, Rsph1, Slc37a1, ENSMUSG00000118295, Pde9a, Wdr4, Gm50103, Pknox1, ENSMUSG00000093323, Gm50455, Cbs, U2af1, Gm50222, Gm49999, Sik1, Gm30571, ENSMUSG00000088406, Hsf2bp, Rrp1b, Pdxk-ps, Brd4, Gm26549, Akap8,
Wiz, ENSMUSG00000084600, Rasal3, Cyp4f39, Cyp4f17, Zfp871, ENSMUSG00000091968, Zfp811, Gm26693, Cyp4f14, Cyp4f13, Zfp563, Adamts10, Hnrnpm, Marchf2, Rab11b, ENSMUSG00000090952, Kank3, Cd320, Kifc1, Smim40, Daxx, BC051226, Zbtb22, Tapbp,
Gm19412, Rgl2, Pfdn6, Wdr46, B3galt4, Rps18, Vps52, H2-K2, H2-K1, Ring1, Mir219a-1, Gm26940, Mir219c, Hsd17b8, Slc39a7, Rxrb, Gm20427, Col11a2, H2-Pa, Gm50333, Brd2, Gm50336, H2-DMa, H2-DMb2, Tap1,
Psmb9, Psmb8, Tap2, Gm20496, H2-Ob, Btnl6, Gpsm3, Pbx2, Ager, Rnf5, Agpat1, Egfl8, Ppt2, Gm20460, Atf6b, Tnxb, ENSMUSG00000095142, Cyp21a2-ps, C4b, Tnxa, Skiv2l-ps1, ENSMUSG00000098809, Dxo, Whr1, Cfb

Transcription factor: Plagl1 (pleiomorphic adenoma gene-like 1)
